Gene list: HDAC2_MCF-7_hg19_1 (part 1 of 2)
Species: Homo sapiens
Database: Harmonizome dataset ENCODE Transcription Factor Binding Site Profiles
Set type: transcription factor binding site profile
Association: gene-transcription factor binding site profile associations by binding of transcription factor near transcription start site of gene in cell line
Measurement: transcription factor DNA-binding by ChIP-seq

Genes (4764):
A4GALT, AAAS, AACS, AADAT, AAGAB, AAK1, AANAT, AARS2, ABCA15P, ABCA5, ABCB10, ABCB6, ABCB8, ABCB9, ABCC11, ABCD4, ABCE1, ABCG2, ABHD10, ABHD12, ABHD17B, ABHD17C, ABI1, ABI2, ABL1,
ABRACL, ABTB2, ABTB3, ACADL, ACADM, ACADSB, ACBD5, ACBD7, ACD, ACER1, ACHE, ACKR3, ACLY, ACOT4, ACP1, ACP2, ACP3, ACP6, ACSF3, ACSS1, ACTA2, ACTG1, ACTL10, ACTL6A, ACTN1,
ACTN3, ACTR10, ACTR1B, ACTR2, ACTR3, ACVR1, ACVR1C, ACVR2B, ADA, ADAM17, ADAM22, ADAMTS17, ADAMTS18, ADAMTS19, ADAMTSL4, ADAMTSL5, ADAP1, ADARB1, ADAT1, ADAT2, ADCK1, ADCK2, ADCY4, ADCY5, ADGRE5,
ADGRF4, ADGRG6, ADIPOQ, ADIPOR1, ADISSP, ADPGK, ADPRM, ADRB2, ADRM1, ADSL, ADSS1, ADSS2, AEBP2, AEN, AFAP1, AFDN, AFDN-DT, AFF1, AFF4, AFG2A, AFG3L1P, AFTPH, AGA, AGAP11, AGAP3,
AGBL2, AGBL5, AGFG2, AGK, AGPAT2, AGPAT3, AGR2, AGRN, AGTPBP1, AGXT, AHCY, AHDC1, AHI1, AHI1-DT, AHNAK, AHNAK2, AHR, AIFM2, AJUBA, AK3, AK7, AKAP1, AKAP11, AKAP13, AKAP7,
AKAP8L, AKAP9, AKIRIN2, ALCAM, ALDH3A2, ALDH5A1, ALDH7A1, ALDOA, ALG10B, ALG2, ALG3, ALKBH1, ALKBH2, ALKBH4, ALKBH5, ALMS1, ALS2, ALYREF, AMACR, AMD1, AMN1, AMOTL1, AMOTL2, AMPH, ANAPC10,
ANAPC11, ANAPC13, ANAPC2, ANG, ANGEL1, ANKAR, ANKEF1, ANKIB1, ANKLE2, ANKMY2, ANKRD1, ANKRD10, ANKRD12, ANKRD13D, ANKRD16, ANKRD18A, ANKRD18DP, ANKRD19P, ANKRD22, ANKRD24, ANKRD27, ANKRD28, ANKRD31, ANKRD33B, ANKRD34A,
ANKRD34B, ANKRD34C, ANKRD36BP2, ANKRD37, ANKRD39, ANKRD40, ANKRD44, ANKRD46, ANKRD50, ANKRD52, ANKRD63, ANKS1A, ANKS3, ANLN, ANO6, ANP32B, ANP32E, ANTXR1, ANXA11, ANXA4, ANXA5, ANXA6, ANXA7, AOPEP, AP1AR,
AP1B1, AP1G1, AP1G2, AP1M1, AP1S1, AP1S3, AP2A2, AP3B1, AP4B1, AP4E1, AP4M1, AP5M1, APAF1, APBA1, APBB1IP, APBB2, APBB3, APEH, APH1B, APLF, APMAP, APOLD1, APOM, APP, APPL1,
APPL2, APRT, AQR, ARAP2, ARC, ARCN1, ARF6, ARFGEF1, ARFRP1, ARG2, ARHGAP10, ARHGAP12, ARHGAP21, ARHGAP22, ARHGAP26, ARHGAP27P1, ARHGDIA, ARHGEF11, ARHGEF12, ARHGEF17, ARHGEF28, ARHGEF37, ARHGEF39, ARHGEF6, ARID1A,
ARID2, ARID4A, ARK2N, ARL13B, ARL2, ARL2-SNX15, ARL2BP, ARL3, ARL4A, ARL5B, ARL6, ARL6IP4, ARL6IP5, ARL6IP6, ARMC1, ARMC2, ARMH3, ARMH4, ARNT, ARPC1A, ARPC1B, ARPC2, ARPC4, ARPC4-TTLL3, ARPC5,
ARPC5L, ARRB1, ARRB2, ARRDC1-AS1, ARRDC2, ARSB, ARSD, ASAH1, ASB13, ASB6, ASCC2, ASCC3, ASCL1, ASF1A, ASH1L, ASIC3, ASL, ASPHD1, ASPM, ASPSCR1, ASXL1, ATAD2, ATAD2B, ATAD3A, ATE1,
ATF2, ATF6, ATF7, ATF7IP, ATG10, ATG13, ATG14, ATG16L1, ATG2B, ATG5, ATG9B, ATIC, ATL1, ATL3, ATM, ATOH8, ATOSA, ATOX1, ATP11A, ATP1A1, ATP2C2, ATP5F1E, ATP5ME, ATP5MF, ATP5MF-PTCD1,
ATP5MJ, ATP6V0D1, ATP6V0E1, ATP6V1D, ATP6V1H, ATP8A1, ATP8B1, ATP9A, ATR, ATRAID, ATXN1, ATXN1L, ATXN2, ATXN3, ATXN7, ATXN7L3, AUNIP, AUP1, AVPI1, AXDND1, AXIN2, AZI2, AZIN1, B3GALNT1, B3GALNT2,
B3GAT3, B3GNT6, B4GALNT2, B4GALT4, B4GALT7, BACC1, BACE2, BACH2, BAG3, BAG5, BAIAP2L1, BAMBI, BANF1, BARD1, BARHL1, BARX2, BASP1, BASP1-AS1, BATF, BAZ1A, BAZ1B, BAZ2A, BBOF1, BBS4, BBS5,
BBS9, BBX, BCAP29, BCAS4, BCAT2, BCCIP, BCL11A, BCL2L1, BCL2L11, BCL2L2, BCL2L2-PABPN1, BCL7A, BCL7C, BCL9L, BCRP2, BCS1L, BDKRB2, BDP1, BEND3, BEND6, BEST3, BFAR, BFSP1, BHLHE40, BICD2,
BICDL1, BIK, BIRC3, BIRC5, BIRC6, BLCAP, BLM, BLNK, BLOC1S1, BLOC1S1-RDH5, BLTP3A, BLTP3B, BLVRB, BMI1, BMP6, BMP8B, BMPR1A, BMPR2, BMS1, BMS1P4, BNC1, BNIP1, BNIP3L, BNIPL, BOD1,
BOLA3, BOLA3-DT, BOLL, BORA, BORCS5, BORCS8, BORCS8-MEF2B, BPIFA4P, BPTF, BRAF, BRCA1, BRD10, BRD3, BRD9, BRINP3, BRIX1, BRK1, BRPF1, BRPF3, BRWD1, BRWD1-AS1, BSG, BTBD1, BTBD9, BTC,
BTG1, BTG2, BUB1, BUD31, BYSL, BZW1, BZW2, C10orf95, C11ORF48, C11orf68, C14orf132, C17orf100, C17orf75, C18ORF21, C19orf48P, C19orf73, C1GALT1, C1orf115, C1orf159, C1orf174, C1orf21, C1orf216, C1orf35, C1orf53, C1orf56,
C1QBP, C1QTNF6, C21orf58, C2CD3, C2CD4D, C2CD5, C2orf15, C2orf69, C2orf76, C3orf18, C4orf36, C5orf15, C5orf63, C6orf120, C6orf132, C6orf141, C6orf62, C7orf57, C8orf33, C8orf82, C9orf163, C9orf43, C9orf78, C9orf85, CA12,
CA2, CA8, CAAP1, CABCOCO1, CABLES1, CABP1, CABYR, CACFD1, CACNA1H, CACNB3, CAD, CADPS2, CAGE1, CAHM, CALB1, CALCOCO2, CALCR, CALM1, CALR, CAMK2D, CAMK2G, CAMK2N2, CAMKMT, CAMP, CAMSAP1,
CAMSAP2, CAMTA2, CAND1, CAP2, CAPN13, CAPN15, CAPN5, CAPN7, CAPN9, CAPNS1, CAPRIN1, CAPRIN2, CAPS2, CAPZA1, CAPZA2, CARHSP1, CARINH, CARMIL1, CARMIL3, CARS2, CASD1, CASKIN2, CASP3, CASP6, CASP7,
CAST, CASTOR3P, CASZ1, CATSPER3, CATSPERB, CATSPERE, CAV1, CAVIN1, CBLB, CBLC, CBLL1, CBR3, CBS, CBX1, CBX3, CBX4, CC2D2B, CCDC102B, CCDC106, CCDC120, CCDC124, CCDC137, CCDC14, CCDC142, CCDC148,
CCDC159, CCDC170, CCDC18, CCDC184, CCDC28A, CCDC39, CCDC40, CCDC50, CCDC57, CCDC6, CCDC71L, CCDC78, CCDC83, CCDC85A, CCDC85B, CCDC85C, CCDC86, CCDC88A, CCDC88C, CCDC9, CCDC92, CCDC93, CCDC9B, CCM2, CCN2,
CCN3, CCN5, CCNC, CCND1, CCND3, CCNE2, CCNG2, CCNI, CCNI2, CCNK, CCNO, CCNT2, CCNYL1, CCPG1, CCSAP, CCSER1, CCT2, CCT4, CCT6A2P, CCT7, CD109, CD14, CD274, CD2BP2, CD320,
CD44, CD47, CD55, CD58, CD83, CD8A, CDC123, CDC16, CDC25B, CDC27, CDC40, CDC42BPA, CDC42BPG, CDC42EP2, CDC42EP3, CDC42EP4, CDC42SE1, CDC42SE2, CDC50A, CDC50B, CDC73, CDCA4, CDCA5, CDCA7, CDCA7L,
CDH1, CDH26, CDH3, CDHR1, CDHR2, CDIN1, CDK1, CDK13, CDK17, CDK19, CDK20, CDK5RAP1, CDK6, CDK9, CDKN1B, CDKN2D, CDKN3, CDPF1, CDS1, CDT1, CEACAM19, CEACAM22P, CEBPA, CEBPB, CEBPD,
CEBPG, CEBPZ, CELF1, CELF3, CELF6, CELSR3, CEMIP, CEMIP2, CENPBD1P, CENPF, CENPK, CENPL, CENPO, CENPP, CENPU, CENPW, CEP112, CEP135, CEP170, CEP170B, CEP19, CEP295, CEP350, CEP55, CEP57L1,
CEP63, CEP76, CEP78, CEP83, CEP95, CEP97, CEPT1, CERCAM, CERKL, CERS4, CERS5, CERS6, CFAP184, CFAP20, CFAP210, CFAP276, CFAP45, CFAP52, CFAP69, CFAP74, CFAP97D1, CFD, CFL2, CFLAR, CGAS,
CGB7, CGN, CHAC2, CHAMP1, CHAT, CHCHD10, CHCHD6, CHD1L, CHD3, CHD4, CHD6, CHD7, CHD8, CHD9, CHEK2, CHERP, CHLSN, CHMP1A, CHMP1B, CHMP2B, CHMP4C, CHN1, CHPF, CHPT1, CHRAC1,
CHRNA5, CHRNB2, CHST15, CHST3, CHST8, CHSY1, CIAO1, CIB1, CIB3, CIDECP1, CILK1, CIP2A, CIRSR, CISD1, CITED2, CKAP2L, CKAP5, CKB, CLASP1, CLBA1, CLCC1, CLCF1, CLCN6, CLDN24, CLDN3,
CLDN4, CLEC11A, CLGN, CLIC3, CLIC4, CLIP1, CLK1, CLMB, CLN6, CLN8, CLOCK, CLPSL1, CLPTM1L, CLPX, CLSTN1, CLTB, CLTC, CLU, CLVS1, CMBL, CMPK2, CMSS1, CMTR2, CMYA5, CNBP,
CNDP2, CNIH3, CNKSR3, CNNM1, CNNM3, CNNM4, CNOT11, CNOT2, CNOT4, CNOT8, CNP, CNPY1, CNPY3, CNST, COA1, COA5, COA8, COBL, COBLL1, COG5, COL12A1, COL14A1, COL18A1, COL23A1, COL26A1,
COL27A1, COL4A3, COL4A4, COL5A1, COL6A4P1, COLEC12, COMMD10, COMMD2, COMMD5, COMMD7, COMT, COMTD1, COPA, COPS3, COPS6, COPS7B, COPS8, COPS9, COQ3, COQ4, COQ6, COQ8A, CORO2A, CORO7, CORO7-PAM16,
COTL1, COX16, COX18, COX19, COX4I1, COX5A, COXFA4L2, COXFA4L3, CPEB1, CPEB2, CPLANE1, CPLX2, CPNE4, CPOX, CPPED1, CPQ, CPSF1, CPSF3, CPT1A, CRABP2, CRACDL, CRACR2A, CRBN, CREB1, CREBRF,
CREBZF, CREG2, CRELD1, CREM, CRH, CRIM1, CRIP2, CRISPLD2, CRKL, CRLS1, CRNDE, CROT, CRTAP, CRY1, CRY2, CRYL1, CRYM, CSAD, CSGALNACT2, CSKMT, CSPP1, CSRNP1, CSRNP2, CSRP2, CST6,
CSTB, CT62, CTBP2, CTC1, CTCF, CTDSP1, CTDSP2, CTHRC1, CTNNA1, CTNNAL1, CTNNB1, CTNND2, CTPS2, CTSA, CTSL, CTSV, CTTN, CTU2, CUL1, CUL7, CUX1, CXCL12, CXCR4, CYB561, CYB5A,
CYB5B, CYB5R4, CYC1, CYP1B1, CYP20A1, CYP26A1, CYP2R1, CYP39A1, CYP3A43, CYP46A1, CYP4F22, CYP4V2, CYP51A1, CYREN, CYRIB, CYSRT1, CYSTM1, D2HGDH, DAAM1, DAB2, DAGLA, DALRD3, DANCR, DARS2, DBF4,
DBI, DBIL5P, DBNDD2, DBNL, DBP, DCAF11, DCAF4, DCAF5, DCAKD, DCBLD1, DCBLD2, DCK, DCLK2, DCLRE1A, DCLRE1B, DCLRE1C, DCP1A, DCP1B, DCPH1, DCTN5, DCTPP1, DCUN1D2, DCUN1D3, DCXR, DDAH1,
DDAH2, DDB2, DDHD1, DDHD2, DDIT3, DDIT4, DDX1, DDX18, DDX19A, DDX19B, DDX20, DDX24, DDX31, DDX39B, DDX5, DDX51, DDX54, DDX55, DDX59, DDX6, DDX60, DECR1, DEF8, DEGS1, DEGS2,
DEK, DENND1B, DENND3, DENND4A, DEPDC1B, DEPTOR, DERA, DGAT1, DGAT2, DGCR6, DGKE, DHCR24, DHFR2, DHODH, DHRS1, DHRS13, DHRS3, DHRS7, DHTKD1, DHX30, DHX32, DHX33, DHX9, DIAPH1, DIDO1,
DIPK2A, DKFZP434J0226, DKK1, DLD, DLEU2, DLG1, DLL1, DLL3, DLL4, DLX1, DLX3, DLX4, DLX5, DMAP1, DMBT1, DMPK, DMRT2, DMRTA1, DMTF1, DMXL2, DNA2, DNAAF1, DNAAF11, DNAAF2, DNAAF5,
DNAAF8, DNAH11, DNAH14, DNAH3, DNAH7, DNAJA1, DNAJA2, DNAJB12, DNAJB2, DNAJC1, DNAJC10, DNAJC11, DNAJC13, DNAJC14, DNAJC2, DNAJC21, DNAJC22, DNAJC25, DNAJC25-GNG10, DNAJC5, DNAJC7, DNMT3A, DNMT3B, DNPEP, DNPH1,
DNTTIP1, DOCK4, DOCK8, DOCK8-AS1, DOK7, DOLK, DOP1A, DOP1B, DOT1L, DPF1, DPH1, DPH7, DPP3, DPP7, DPY19L1, DPY19L4, DPYSL4, DRAM1, DRAM2, DRAP1, DRC3, DRC4, DRC5, DRC8, DRC9,
DRD1, DRG2, DSCC1, DSE, DSG2, DSP, DSTN, DSTYK, DTNA, DTNB, DTNBP1, DTWD1, DTX3L, DTYMK, DUS4L, DUSP1, DUSP10, DUSP12, DUSP2, DUSP23, DUSP3, DUSP5, DUSP6, DYNC1H1, DYNC2I1,
DYNLL2, DYNLRB1, DYNLRB2, DYNLT2, DYNLT2B, DYRK3, DYSF, DZIP1L, DZIP3, E2F3, E2F5, E2F6, E2F7, E2F8, EARS2, EBAG9, ECE2, ECI1, ECI2, ECPAS, ECSIT, EDC4, EDEM1, EDN2, EDN3,
EDRF1, EEF1A2, EEF1AKMT2, EEF1AKMT3, EEF1D, EEF1E1, EEF1E1-BLOC1S5, EEF2K, EEFSEC, EEIG1, EEPD1, EFCAB11, EFCAB14, EFCAB7, EFL1, EFNA1, EFNA5, EFNB2, EFR3B, EGFEM1P, EGFR, EGLN3, EGR1, EGR2, EGR3,
EHD1, EHD3, EHD4, EHMT1, EID2, EIF1, EIF1AD, EIF2A, EIF2B3, EIF2B4, EIF2B5, EIF2D, EIF2S1, EIF3F, EIF3G, EIF4A2, EIF4E, EIF4E2, EIF4ENIF1, EIF4G1, EIF5A2, EIF5B, ELAC2, ELAPOR1, ELAPOR2,
ELAVL3, ELF3, ELF5, ELK4, ELMO2, ELMOD2, ELMOD3, ELOVL2, ELOVL5, ELOVL6, ELOVL7, ELP2, EMC8, EME2, EML4, EML5, EML6, EMP2, EMX1, ENC1, ENDOG, ENDOV, ENKUR, ENO3, ENOPH1,
ENOSF1, ENOX1, ENPP1, ENTPD2, ENTPD4, ENTPD5, ENTPD6, ENTPD8, ENTREP1, ENY2, EOMES, EPAS1, EPB41L4B, EPB41L5, EPC2, EPCAM, EPCIP-AS1, EPHA1, EPHA2, EPHA4, EPHA6, EPHA7, EPHB1, EPHB3, EPHB4,
EPHX1, EPM2A, EPN2, EPN3, EPRS1, EPS15, EPS8, EPS8L2, ERAP1, ERBB3, ERBIN, ERC1, ERCC1, ERCC3, ERCC5, ERCC6, ERG, ERG28, ERGIC1, ERI2, ERICH6, ERLN, ERMARD, ERMP1, ERN1,
ERO1A, ERP29, ESCO1, ESR1, ESR2, ESRP1, ESRP2, ESS2, ESYT2, ESYT3, ETFA, ETNK1, ETS2, ETV6, EVPL, EXD2, EXD3, EXOC5, EXOC6B, EXOSC4, EXOSC9, EZH2, F2, F2RL1, F7,
FA2H, FAABTP, FAAP100, FABP6, FADS1, FAF1, FAF2, FAHD2A, FAM110C, FAM111A, FAM117B, FAM120B, FAM131A, FAM133B, FAM13B, FAM151B, FAM161A, FAM161B, FAM162A, FAM168A, FAM171A2, FAM174B, FAM177A1, FAM184A, FAM201A,
FAM20B, FAM20C, FAM216A, FAM217B, FAM227B, FAM241B, FAM24A, FAM3C, FAM43A, FAM47E, FAM50B, FAM8A1, FAM91A1, FANCA, FANCB, FANCD2, FANCI, FANCM, FANK1, FAR1, FARP1, FAS, FAS-AS1, FASTKD3, FBF1,
FBH1, FBP1, FBXL17, FBXL18, FBXL6, FBXO11, FBXO17, FBXO21, FBXO27, FBXO31, FBXO32, FBXO33, FBXO34, FBXO36, FBXO4, FBXO43, FBXO45, FBXO48, FBXO5, FBXO7, FBXW8, FCHO2, FCHSD2, FCSK, FDX2,
FECH, FEM1B, FER, FER1L4, FERMT2, FERRY3, FFAR2, FGF12, FGF18, FGF3, FGF9, FGFR1, FGFR1OP2, FH, FHIP2A, FIBCD1, FIBP, FIGN, FIRRM, FITM2, FJX1, FKBP10, FKBP2, FKBP3, FKBP4,
FKBP5, FKBP7, FKBP9, FLCN, FLJ13224, FLJ37035, FLJ42351, FLJ42393, FLJ44511, FLNB, FLT3LG, FLVCR2, FMN1, FMNL3, FMO5, FMO9P, FNBP1L, FNDC3A, FNDC3B, FNIP1, FNTA, FOS, FOSL1, FOSL2, FOXA1,
FOXF1, FOXK1, FOXK2, FOXN2, FOXO3, FOXP1, FOXQ1, FPGS, FRA10AC1, FREM2, FRG1BP, FRMD3, FRMD4B, FRMD6-AS1, FRMD8, FRS2, FRY, FSD1L, FSIP1, FSTL3, FSTL4, FTH1, FUCA1, FUCA2, FURIN,
FUT2BP, FUT4, FUT9, FXR1, FXYD3, FXYD7, FYTTD1, FZD1, FZD5, FZD7, FZD8, G6PC3, GAA, GABARAPL2, GABPB1, GABPB1-IT1, GABPB2, GAD1, GADD45B, GADD45G, GALC, GALE, GALK1, GALNT10, GALNT12,
GALNT14, GALNT16, GALNT3, GALNT4, GALNT6, GALNT7, GAN, GAPDH, GARRE1, GARS1, GART, GAS2L1, GAS2L3, GASK1A, GATA3, GATAD1, GATAD2B, GATC, GATD3, GBA1, GBE1, GBX2, GCC1, GCC2, GCGR,
GCH1, GCHFR, GCLC, GCLM, GCN1, GDAP2, GDI2, GDPGP1, GEM, GEMIN4, GEMIN7, GEMIN8, GEN1, GET1, GFI1, GFM1, GFPT1, GFUS, GGA3, GGACT, GGH, GGTA1P, GID8, GINM1, GIPR,
GIT2, GJB2, GJD3, GK5, GLB1, GLCCI1, GLDN, GLE1, GLG1, GLI3, GLI4, GLIPR1L1, GLIPR1L2, GLOD4, GLRA1, GLRX2, GLTPD2, GLUD1, GLUL, GMEB2, GMFB, GMNC, GMPPA, GMPR, GMPS,
GNA13, GNAI3, GNB1L, GNB2, GNB4, GNG5, GNPNAT1, GNS, GOLGA1, GOLGA7, GOLGA7B, GOLGA8B, GOLIM4, GOLT1A, GOLT1B, GORASP2, GOT1, GPALPP1, GPAM, GPAT3, GPATCH11, GPATCH4, GPBP1, GPD2, GPER1,
GPM6A, GPN3, GPR107, GPR135, GPR153, GPR157, GPR158, GPR160, GPR180, GPR37, GPR39, GPR63, GPR78, GPR87, GPRC5A, GPRC5C, GPRIN1, GPSM2, GPX8, GRB14, GRB2, GRB7, GREB1, GRHL1, GRHL2,
GRIA2, GRK5, GSC, GSE1, GSN, GSPT1, GSTA4, GSTCD, GSTO2, GSTP1, GTF2H5, GTF2I, GTF3C3, GTF3C4, GTF3C5, GTF3C6, GTPBP10, GTPBP8, GTSF1L, GUCA2A, GUCD1, GUCY1B1, GULP1, GYG1, H1-10,
H1-10-AS1, H19, H2AC17, H2AJ, H2AX, H2BC17, H3-3B, H4C16, H6PD, HABP2, HACD1, HACL2, HADHA, HADHB, HAGHL, HAP1, HAR1A, HAR1B, HARBI1, HAUS4, HAUS5, HBP1, HBQ1, HCFC2, HCG4,
HCN1, HDAC2, HDAC9, HDDC2, HDDC3, HDGF, HDGFL3, HDHD5-AS1, HDIP1, HEATR5A, HEATR5B, HEBP2, HECTD1, HELB, HELZ, HEMK1, HEMK2, HENMT1, HERC3, HERC4, HERC5, HERC6, HERPUD1, HERPUD2, HES1,
HES3, HEXA, HEXA-AS1, HEXIM1, HEY2, HHIPL1, HIBADH, HIC1, HID1, HIF1AN, HIGD2B, HILPDA, HINT1, HINT2, HINT3, HIP1, HIP1R, HIPK3, HIRA, HIVEP2, HIVEP3, HK2, HLA-E, HLTF, HMGA1,
HMGA1P7, HMGB2, HMGB3, HMGN3, HNRNPA2B1, HNRNPAB, HNRNPD, HNRNPDL, HNRNPH1, HNRNPH3, HNRNPK, HNRNPLL, HNRNPUL1, HOMER1, HOMEZ, HOOK2, HOOK3, HOTAIRM1, HOXA1, HOXB4, HOXB9, HOXC10, HOXC9, HOXD11, HPCA,
HPCAL1, HPD, HPF1, HPN, HPS3, HPS4, HPS6, HPSE, HR, HRAS, HRCT1, HRK, HROB, HSCB, HSD17B11, HSD17B4, HSDL1, HSP90AA1, HSP90AB1, HSPA13, HSPA9, HSPB1, HSPB8, HSPD1, HSPE1,
HSPE1-MOB4, HSPH1, HTR1A, HTR5A, HTRA2, HTRA4, HUS1, HYOU1, IAH1, ICA1L, ICAM1, ICAM5, ICE1, ICOSLG, ID1, IDE, IDH1, IDH3A, IDI1, IDNK, IDUA, IER2, IER3, IER5, IER5L,
IFI27L1, IFNGR1, IFRD1, IFT122, IFT25, IFT43, IFT46, IFT56, IFT88, IGDCC3, IGF1R, IGFBP1, IGFBP3, IGFBP5, IGFBP6, IGFL4, IGSF3, IGSF9, IKBIP, IKBKG, IKZF2, IKZF5, IL10RA, IL15RA, IL17D,
IL17RC, IL17RD, IL17REL, IL20RA, IL27, IL27RA, IL38, IL40, IL4R, IL6R, IL6ST, IL7, ILRUN, IMMP2L, IMMT, IMP3, IMPA1, IMPA2, INAVA, INCA1, INF2, ING5, INKA2, INO80B, INO80B-WBP1,
INPP1, INPP5F, INPP5K, INPPL1, INSIG1, INSM1, INSM2, INSR, INTS1, INTS12, INTS13, INTS15, INTS5, INTS8, IPMK, IPO4, IPPK, IQCE, IQCH, IQGAP1, IQGAP2, IRAK1BP1, IREB2, IRF1, IRF2BPL,
IRF5, IRGQ, IRX2, IRX2-DT, IRX3, IRX4, ISCA2, ISM2, IST1, ITGA6, ITGAV, ITGB1, ITGB1BP1, ITGB2, ITGB3BP, ITGB4, ITGB5, ITGB8, ITPK1, ITPKB, ITPKC, ITPR2, ITPR3, ITPRID2, ITSN2,
IVNS1ABP, JADE1, JADE2, JAG1, JAGN1, JAK2, JAKMIP2, JARID2, JKAMP, JMJD1C, JMJD4, JMJD6, JMJD7, JMJD7-PLA2G4B, JPH1, JPT1, JPX, JTB, JUN, JUNB, JUND, JUP, KAAG1, KANK2, KANSL1L,
KANSL3, KAT2B, KAT6A, KAT6B, KBTBD2, KBTBD7, KCNB1, KCNB2, KCNC1, KCND3, KCNF1, KCNG1, KCNG3, KCNJ4, KCNK12, KCNK13, KCNK5, KCNK9, KCNMB1, KCNMB4, KCNN2, KCNS2, KCNS3, KCNT1, KCNV1,
KCTD10, KCTD11, KCTD15, KCTD18, KCTD20, KCTD3, KCTD5, KDELR1, KDELR2, KDM1A, KDM2B, KDM4C, KDM5B, KDM7A, KDSR, KEAP1, KGD4, KHDRBS1, KHK, KIAA0513, KIAA0586, KIAA0825, KIAA1191, KIAA1217, KIAA1586,
KICS2, KIF11, KIF13A, KIF1B, KIF1C, KIF21A, KIF23, KIF26A, KIF26B, KIF2A, KIF5B, KIF9, KIFBP, KIFC2, KIT, KITLG, KLC1, KLC2, KLF1, KLF10, KLF4, KLF6, KLHDC1, KLHDC2, KLHDC4,
KLHL12, KLHL18, KLHL24, KLHL5, KLHL8, KLK6, KLLN, KLRG2, KMT2A, KMT2D, KMT2E, KMT5A, KMT5B, KNL1, KPNA3, KPNA4, KPNA5, KPNB1, KRAS, KREMEN2, KRIT1, KRT18, KRT19, KRT24, KRT8,
KRT80, KRTAP3-1, KRTAP3-2, KRTCAP2, KSR2, KTI12, KTN1, KTN1-AS1, KYAT1, L1CAM, L3HYPDH, L3MBTL3, LACTB2, LAD1, LAMA3, LAMA5, LAMB1, LAMC1, LANCL2, LAPTM4B, LARGE2, LARP1B, LARS2, LATS1, LATS2,
LBR, LBX2, LCA5, LCA5L, LCLAT1, LDAF1, LDHA, LDLRAD1, LDLRAD4, LEF1, LEKR1, LEMD3, LETM1, LGALS3, LGALS8-AS1, LGALSL, LHB, LHFPL4, LHFPL5, LHX2, LHX4, LIG3, LIMA1, LIMS1, LIN54,
LIN7A, LINC00111, LINC00112, LINC00189, LINC00222, LINC00235, LINC00309, LINC00469, LINC00479, LINC00482, LINC00612, LINC00862, LINC01011, LINC01465, LINC01547, LINC01555, LINC01588, LINC01816, LINC02897, LINC02908, LINC02913, LINC03033, LIPT1, LIPT2, LIX1L,
LKAAEAR1, LLGL2, LMAN2, LMBR1, LMBR1L, LMCD1, LMF1, LMLN, LMNA, LMNB1, LMTK2, LMX1B, LNPEP, LNPK, LNX2, LOC100128361, LOC100129917, LOC100130264, LOC100130880, LOC100132111, LOC100132215, LOC100132356, LOC100190940, LOC100270746, LOC100287036,
LOC100287042, LOC100287846, LOC100287944, LOC100288181, LOC100288748, LOC100288846, LOC100288911, LOC100289230, LOC100294362, LOC100499489, LOC100506083, LOC100506746, LOC100506804, LOC100506844, LOC100507462, LOC100507501, LOC100507557, LOC113230, LOC143666, LOC145783, LOC148709, LOC153684, LOC154449, LOC155060, LOC283335,
LOC283922, LOC286190, LOC339807, LOC344967, LOC374443, LOC440461, LOC440600, LOC554223, LOC63930, LOC644961, LOC646903, LOC647323, LOC728613, LOC728730, LOC728739, LOC728743, LOC729911, LOC81691, LOC90246, LOH12CR2, LONRF2, LOXL1, LPAR2, LPCAT3, LPIN1,
LPP, LPP-AS2, LRATD2, LRBA, LRCH1, LRCH3, LRFN2, LRIG3, LRP1, LRP10, LRP11, LRP12, LRP6, LRPPRC, LRR1, LRRC1, LRRC10B, LRRC20, LRRC24, LRRC26, LRRC3, LRRC37A3, LRRC42, LRRC47, LRRC49,
LRRC56, LRRC58, LRRC59, LRRC73, LRRC8A, LRRFIP2, LRRK2, LRRN2, LRWD1, LSM10, LSM14B, LSM3, LSM6, LSMEM1, LSS, LTBP1, LTBP2, LTBR, LTO1, LY6E, LY6E-DT, LYPD6, LYPD6B, LYRM1, LYSMD4,
LZIC, LZTFL1, LZTR1, LZTS2, MAB21L4, MACC1, MACIR, MACROD1, MACROD2, MACROH2A2, MAD2L1, MAF, MAF1, MAFA, MAFB, MAFK, MAL2, MALAT1, MALL, MAML1, MAML3, MAN1A1, MAN1A2, MAN1B1, MAN2C1,
MANBA, MANSC1, MAP1B, MAP1LC3B, MAP1S, MAP2, MAP2K1, MAP2K5, MAP3K20, MAP3K5, MAP3K8, MAP3K9, MAP4K3, MAP4K5, MAP6D1, MAP7, MAPK10, MAPK14, MAPK1IP1L, MAPK6, MAPK8IP2, MAPKAP1, MARCHF10, MARCHF11, MARCHF3,
MARCHF4, MARCHF6, MARCHF7, MARCHF8, MARCKS, MARK3, MARVELD1, MARVELD2, MAST4, MATCAP2, MATN2, MAX, MAZ, MB21D2, MBD2, MBD4, MBD6, MBLAC2, MBNL1, MBOAT1, MBOAT7, MBTD1, MBTPS1, MC1R, MCC,
MCCC1, MCEE, MCF2L, MCF2L-AS1, MCF2L2, MCIDAS, MCM10, MCM3, MCM3AP, MCM3AP-AS1, MCM4, MCM7, MCMBP, MCOLN1, MCRIP2, MCTP1, MCUB, MCUR1, MDC1, MDGA1, MDH2, MDK, MDM2, MDM4, MDP1,
ME1, MECOM, MED10, MED12L, MED13L, MED18, MED20, MED22, MED23, MED26, MED31, MEF2A, MEF2D, MEGF11, MEGF9, MEIS1, MELTF-AS1, MEMO1, MESD, MESP1, MET, METAP1, METAP1D, METRNL, METTL1,
METTL17, METTL18, METTL21A, METTL23, METTL26, METTL5, METTL9, MEX3A, MEX3B, MFAP4, MFHAS1, MFN1, MFSD1, MFSD6, MGAT1, MGAT2, MGAT4B, MGP, MGST2, MGST3, MIA2, MIAT, MIB1, MICU2, MIDEAS,
MIDN, MIF4GD, MIMS1, MIMS2, MINAR1, MIOS, MIPOL1, MIR1204, MIR1224, MIR124-3, MIR1253, MIR1258, MIR141, MIR148A, MIR149, MIR153-1, MIR1908, MIR191, MIR1915, MIR1915HG, MIR200C, MIR203A, MIR203B, MIR205, MIR2277,
MIR23A, MIR23AHG, MIR24-2, MIR27A, MIR2861, MIR3131, MIR3150A, MIR3150B, MIR3193, MIR3194, MIR3197, MIR324, MIR345, MIR3621, MIR3648-1, MIR3649, MIR3650, MIR3653, MIR365A, MIR3663, MIR3678, MIR3687-1, MIR375, MIR378D2, MIR3912
